cardiofaciocutaneous syndrome 4
Caenorhabditis elegans, Alliance of Genome Resources disease annotations

A cardiofaciocutaneous syndrome that has material basis in heterozygous mutation in the MAPK2K2 gene on chromosome 19p13.3.

Identifier: DOID:0111463
Synonyms: CFC4; MAP2K2-RELATED CONDITION
Parent terms: is a autosomal dominant disease; is a cardiofaciocutaneous syndrome
Evidence codes: IEA electronic annotation

Associated genes (1):
- mek-2 (Dual specificity mitogen-activated protein kinase kinase mek-2): implicated via orthology, IEA based on MAP2K2 (Hsa)
